high-affinity potassium ion transmembrane transporter activity
Candida parapsilosis CDC317, Gene Ontology annotations

Enables the transfer of potassium ions from one side of a membrane to the other. In high-affinity transport the transporter is able to bind the solute even if it is only present at very low concentrations.

Identifier: GO:0140107
Parent terms: is a potassium ion transmembrane transporter activity
Aspect: molecular function
Evidence codes: IEA electronic annotation

Genes annotated directly (1):
- TRK1 (Trk1p): enables, IEA
